GO term: regulation of artery morphogenesis
Species: Rattus norvegicus
Database: Gene Ontology annotations
Description: Any process that modulates the frequency, rate or extent of artery morphogenesis.
Identifier: GO:1905651
Synonyms: regulation of arterial morphogenesis; regulation of arteriogenesis
Parent terms: is a regulation of anatomical structure morphogenesis
Regulates: regulates artery morphogenesis
Child terms with annotated genes: regulation of aorta morphogenesis (4); regulation of ductus arteriosus closure (1); negative regulation of artery morphogenesis (1); positive regulation of artery morphogenesis (9)
Aspect: biological process
Evidence codes: IDA direct assay

Genes annotated directly (1):
- Mir153 (microRNA 153): involved in, IDA (results in morphogenesis of mesenteric artery) PMID:27389411

Further genes annotated to more specific terms (10):
- Akt3 (AKT serine/threonine kinase 3)
- Edn1 (endothelin 1)
- Efnb2 (ephrin B2)
- Ephb4 (EPH receptor B4)
- Mdk (midkine)
- Nfatc3 (nuclear factor of activated T-cells 3)
- Notch1 (notch receptor 1)
- Notch4 (notch receptor 4)
- Ptger4 (prostaglandin E receptor 4)
- Rtn4 (reticulon 4)
